Organism: Homo sapiens
Source: Probes & Drugs

Targets (6):
- ATM (ATM serine/threonine kinase): biochemical pActivity 5.37
- ATR (ATR checkpoint kinase): biochemical pActivity 9.4
- CHEK1 (checkpoint kinase 1): cellular pActivity 7.43
- KCNH2 (potassium voltage-gated channel subfamily H member 2): biochemical pActivity 4.9
- MTOR (mechanistic target of rapamycin kinase): biochemical pActivity 5.36
- PRKDC (protein kinase, DNA-activated, catalytic subunit): biochemical pActivity 5.8

Compound: PD128699
